RPLB
Escherichia coli K-12, Enrichr library PPI Hub Proteins

Set type: proteins that physically interact with the named protein or belong to its complex
Resource: http://amp.pharm.mssm.edu/X2K

Genes (366):
acpS, dcp, aceK, ada, ADE, adhE, adiA, alkB, allR, fldB, appA, appY, argK, arnA, astA, bglX, btuE, rsmC, cbpA, ccmE, clpB, cobB, glcC, cspA, cspC,
cspD, cspE, cspG, cspI, cutA, dadX, dcm, dctR, deaD, der, diaA, dnaA, dnaK, dppF, eda, selB, elaA, elaB, era, eutP, fabA, fabB, fabZ, fadB, fadI,
cca, fdnH, fimB, fkpB, fldA, flgB, fliG, fliI, fliM, flk, flxA, ftsE, fumC, gatB, gatD, ndh, glmU, glnA, glnB, glpD, prs, gmhB, greA, grxD, gspE,
cspB, hemN, hflC, hfq, higA, holB, holC, hscA, hslR, hslV, htpG, lpxL, hupA, hupB, hyaD, hyaE, hybD, hycI, hyfR, idnD, infA, ihfB, infC, intA, intB,
intD, intQ, iscA, iscR, iscX, ispA, ispB, fis, lpxD, lysU, malI, malY, manA, cpsB, paaZ, mcrA, mdtN, melR, metG, metK, mfd, miaB, minC, mliC, mnmA,
msyB, mug, mukB, mukE, mutH, mutY, maa, nagZ, napD, nikE, norV, rnr, nrdE, nudI, nusA, nusG, obgE, paaB, paaX, parC, pbpC, phr, plsB, pmrD, pncB,
pnp, pphB, ppsA, priA, priB, priC, psuG, pssA, ptrA, ptrB, ptsP, purT, pyrH, qseC, racC, recA, yfjF, rcsA, recB, recG, relA, waaB, waaC, waaF, waaG,
waaP, wecE, rhlE, rlmL, rlmM, rlmN, rluB, rluC, rluD, rluE, rne, rng, rnhA, rnk, rnpA, rplC, rplD, rplF, rplI, rplJ, rplK, rplM, rplO, rplQ, rplR,
rplW, rpmA, rpmC, rpoA, rpoB, rpoC, rpoD, rpoN, rpoZ, rppH, rpsA, rpsC, rpsD, rpsE, rpsG, rpsI, rpsK, rpsL, rpsM, rpsN, rpsO, rpsP, rpsS, rsmB, rsmD,
rlmC, rutA, rutR, sbp, selD, serC, sfsB, ychA, smg, sodB, solA, soxR, speA, SPR, yggI, srlR, srmB, ssb, ssuE, stfQ, stfR, stpA, clpA, tehB, tgt,
spoT, thiI, thyA, tig, tilS, tldD, tmk, topA, torR, treR, trmB, trmL, trpE, truB, truD, trxC, tsf, TUF, ubiX, ung, uspG, uvrC, uvrY, wcaC, wcaK,
wzb, xseA, yacL, arfB, yafP, ybaK, ybeY, ybeZ, ybgC, ybiA, ybjD, ybjX, ycaK, matP, yccJ, efeB, ycdY, trhO, roxA, ycgB, ycgL, ycgM, ycgZ, ychJ, yciH,
pgrR, ydaE, ydbA, ydcF, rlhA, yddH, ydiE, ydiZ, yeaO, yecA, yecF, yedF, yedK, yeiI, radD, yfaA, yfbM, yfcL, yfcZ, yfdP, yfdS, yfeD, yffB, yfgD, yfiF,
yfiH, ygaP, ygaV, ygbA, queE, casB, ygeV, scpC, yggE, yggL, yggS, ygiC, ygjR, rapZ, yhbP, yhbQ, yhbS, yhbY, yhcO, yhiN, yihI, yjaA, yjaG, yjgA, yjgR,
ykfJ, gstB, ymgA, ymjA, ynbC, yneG, ynjA, yobA, yobB, ypeA, yqcA, yqgE, yqgF, yqiB, yraN, znuC
